# tauroursodeoxycholic acid

Organism: Homo sapiens
Source: Harmonizome dataset CTD Gene-Chemical Interactions
Set type: chemical
Association: gene-chemical associations by manual literature curation
Measurement: association by literature curation

A bile acid taurine conjugate that has formula C26H45NO6S. (Chemical Entities of Biological Interest Ontology, CHEBI_80774)

Genes (50):
- ABCB11 (ATP binding cassette subfamily B member 11)
- ABCC1 (ATP binding cassette subfamily C member 1 (ABCC1 blood group))
- ABCC2 (ATP binding cassette subfamily C member 2)
- ABCC3 (ATP binding cassette subfamily C member 3)
- AKT1 (AKT serine/threonine kinase 1)
- APAF1 (apoptotic peptidase activating factor 1)
- APP (amyloid beta precursor protein)
- BAD (BCL2 associated agonist of cell death)
- BAX (BCL2 associated X, apoptosis regulator)
- BCL2 (BCL2 apoptosis regulator)
- CASP12 (caspase 12 (gene/pseudogene))
- CASP2 (caspase 2)
- CASP3 (caspase 3)
- CASP4 (caspase 4)
- CASP6 (caspase 6)
- CASP7 (caspase 7)
- CASP9 (caspase 9)
- CCND1 (cyclin D1)
- CREB1 (cAMP responsive element binding protein 1)
- DDIT3 (DNA damage inducible transcript 3)
- E2F1 (E2F transcription factor 1)
- EDN1 (endothelin 1)
- EIF2S1 (eukaryotic translation initiation factor 2 subunit alpha)
- FOXO1 (forkhead box O1)
- G6PC1 (glucose-6-phosphatase catalytic subunit 1)
- HDAC3 (histone deacetylase 3)
- HDAC4 (histone deacetylase 4)
- HDAC5 (histone deacetylase 5)
- HDAC7 (histone deacetylase 7)
- HSPA5 (heat shock protein family A (Hsp70) member 5)
- IFNA1 (interferon alpha 1)
- MAPT (microtubule associated protein tau)
- MEF2A (myocyte enhancer factor 2A)
- MTOR (mechanistic target of rapamycin kinase)
- NFKBIA (NFKB inhibitor alpha)
- NR3C1 (nuclear receptor subfamily 3 group C member 1)
- NR3C2 (nuclear receptor subfamily 3 group C member 2)
- PARP1 (poly(ADP-ribose) polymerase 1)
- PCK1 (phosphoenolpyruvate carboxykinase 1)
- PPARGC1A (PPARG coactivator 1 alpha)
- PSEN1 (presenilin 1)
- RB1 (RB transcriptional corepressor 1)
- SERPINA1 (serpin family A member 1)
- SIRT2 (sirtuin 2)
- SLC10A2 (solute carrier family 10 member 2)
- SLC2A4 (solute carrier family 2 member 4)
- SMAD3 (SMAD family member 3)
- SNCA (synuclein alpha)
- TGFB1 (transforming growth factor beta 1)
- TP53 (tumor protein p53)

Link: http://ctdbase.org/detail.go?type=chem&acc=C031655
